Organism: Homo sapiens
Source: Probes & Drugs

Targets (7):
- AMPC: biochemical pActivity 5.3
- AR (androgen receptor): biochemical pActivity 4.81
- ATM (ATM serine/threonine kinase): biochemical pActivity 4.4
- CYP3A4 (cytochrome P450 family 3 subfamily A member 4): biochemical pActivity 5.1
- FTL (ferritin light chain): biochemical pActivity 4.8
- LEF: biochemical pActivity 5.45
- TSHR (thyroid stimulating hormone receptor): biochemical pActivity 4.6

Compound: p,p'-DDE
